NR2F2
Homo sapiens, miEAA, NPInter mature

microRNAs (26):
- hsa-miR-212-3p
- hsa-miR-1179
- hsa-miR-548u
- hsa-miR-542-3p
- hsa-miR-586
- hsa-miR-129-2-3p
- hsa-miR-877-3p
- hsa-miR-3161
- hsa-miR-514a-3p
- hsa-miR-2052
- hsa-miR-622
- hsa-miR-300
- hsa-miR-4256
- hsa-miR-148a-3p
- hsa-miR-33b-3p
- hsa-miR-382-3p
- hsa-miR-375-3p
- hsa-miR-1283
- hsa-miR-562
- hsa-miR-33a-3p
- hsa-miR-514b-3p
- hsa-miR-501-3p
- hsa-miR-381-3p
- hsa-miR-155-3p
- hsa-miR-132-3p
- hsa-miR-579-3p
